microRNA set: transcription factor TFIIIC complex
Species: Homo sapiens
Database: miEAA, miRPathDB GO Cellular component mature

microRNAs (1):
- hsa-miR-16-5p
